Bryant-Li-Bhoj neurodevelopmental syndrome 2
Caenorhabditis elegans, Alliance of Genome Resources disease annotations

A Bryant-Li-Bhoj neurodevelopmental syndrome that is characterized predominantly by moderate to severe global developmental delay with impaired intellectual development, poor or absent speech, and delayed motor milestones nd that has material basis in heterozygous mutation in the H3F3B gene on chromosome 17q25.

Identifier: DOID:0051012
Synonyms: BRYLIB2
Parent terms: is a Bryant-Li-Bhoj neurodevelopmental syndrome
Evidence codes: IEA electronic annotation

Associated genes (2):
- his-71 (Histone H3.3 type 1): implicated via orthology, IEA based on H3-3B (Hsa)
- his-72 (Histone H3.3 type 2): implicated via orthology, IEA based on H3-3B (Hsa)
